Organism: Homo sapiens
Source: DisGeNET, all sources
Class: Neoplastic Process

Score below 0.1, mostly text-mined (6):
BMP2, BMP4, KRT7, NKX2-1, MIR361, MIR625

Disease: Benign neoplasm of lung
UMLS: C0345963
